MELK (maternal embryonic leucine zipper kinase)
Homo sapiens, KEA3, ARCHS4.coexp library

Content: genes co-expressed with the kinase across public RNA-seq samples

Co-expressed genes (300):
SMC1A, CENPU, TPX2, SLC25A5, ARHGAP11A, SYNCRIP, MYBL2, DSCC1, CLSPN, CDCA8, SASS6, NEK2, MCM3, ORC1, GINS1, HSP90AB1, KIF2C, NEIL3, KIF4A, SMS, CDCA5, XRCC5, TUBA1B, TUBG1, CCNB2,
PSMD2, CENPK, TICRR, HSPD1, RRM2, TTK, CDCA4, BRCA1, RAD54B, SKA3, E2F7, GGH, SRSF1, PTGES3, VRK1, DTYMK, MTHFD1, IQGAP3, AURKB, HNRNPA2B1, BIRC5, CENPI, RAD21, MSH2, SUPT16H,
TROAP, HMMR, GGCT, NUP37, TMEM106C, HMGB3, TFDP1, BLM, PARP1, CEP55, FANCD2, DSN1, CENPN, CKS2, TRIM59, NCAPH, DIAPH3, CCNB1, GMNN, MCM5, CCT8, PSMA4, UBE2T, TMPO, CTPS1,
KPNA2, NDC80, STIP1, KIF18A, PKMYT1, NCAPD2, CENPM, SKA2, HJURP, BARD1, CTNNAL1, OIP5, KIF11, HMGB2, NUF2, TCF19, CKS1B, RRM1, DBF4, CDCA7L, BUB1, CCNF, DNA2, CENPW, ERCC6L,
TRAIP, ILF2, FANCG, SNRPB, BUB1B, UNG, KIF23, XPO1, HELLS, CHAF1A, DTL, DEPDC1B, BRCA2, RUVBL1, RUMY4, SGO1, CENPF, CDCA2, LRR1, HASPIN, TARS1, E2F1, CKAP2L, MCM6, PGAM1,
CCT6A, ANLN, HMGB1, RFC3, PCLAF, MIS18A, CDC7, SMC2, KNSTRN, IPO7, CIP2A, ENO1, RBBP8, PSMB2, CBX5, ZWILCH, SPAG5, ATAD2, RAD51AP1, KPNB1, NSD2, PLK1, NUP205, TIMELESS, SHCBP1,
GAPDH, RAD18, RBBP7, SAE1, STOML2, SGO2, PARPBP, TK1, NOLC1, CDC25C, CKAP5, PIMREG, TCP1, CHEK1, LDHB, CCT7, NCAPG2, GINS2, SKA1, MTFR2, CDC45, CENPO, SSRP1, FOXM1, HSPA8,
G3BP1, KIF20B, POLQ, TOMM5, DHFR, RACGAP1, ESCO2, RFC4, DEK, WDHD1, NONO, EXO1, DDIAS, KIFC1, CDKN3, KIF14, MRPL3, GTSE1, PRIM1, GLO1, PAICS, NME1, PHB1, PLK4, PCNA,
NUSAP1, SPDL1, SKP2, CCT2, TUBB4B, KIF22, CSE1L, CDK1, RAN, ESPL1, TYMS, RFC2, PBK, TRIP13, TUBB, CBX3, RFC5, AHCY, LMNB2, LIN9, MCM4, ECT2, USP1, RNASEH2A, PSMD11,
PSMD14, XRCC6, RCC1, PA2G4, RAD51, MND1, UBE2C, SUV39H2, PSAT1, DARS2, PRKDC, RUMY2, JPT2, AURKA, BORA, PPIA, CCT5, TOP2A, DEPDC1, STIL, CCNA2, CKAP2, HNRNPAB, NDC1, CDCA3,
FBXO5, CCT4, ZWINT, ASPM, SERBP1, CDCA7, PSMB5, RANBP1, KIF20A, MASTL, IPO5, CENPH, INCENP, RAD54L, NUP155, NASP, SMC4, CCT3, MCM7, NCAPD3, MGME1, ACTL6A, TMEM97, BUB3, PRDX1,
CDC6, FANCI, NPM1, DNAJC9, LMNB1, DLGAP5, CENPA, SACK1D, NEMP1, PRC1, TACC3, H2AZ1, CENPE, NCAPG, HMGN2, POC1A, E2F8, SMC3, CDC20, MCM10, MAD2L1, CDC25A, HNRNPC, FEN1, SPC24
